termination of RNA polymerase III transcription
Danio rerio, Gene Ontology annotations

A transcription termination process that completes the production of a primary RNA polymerase II transcript. RNA polymerase III has an intrinsic ability to terminate transcription upon incorporation of at least 4 contiguous U residues.

Identifier: GO:0006386
Synonyms: RNA polymerase III transcription termination; transcription termination from Pol III promoter; transcription termination from RNA polymerase III promoter
Parent terms: is a DNA-templated transcription termination; part of transcription by RNA polymerase III
Aspect: biological process
Evidence codes: IEA electronic annotation

Genes annotated directly (1):
- polr3b (polymerase (RNA) III (DNA directed) polypeptide B): involved in, IEA
